# urea channel activity

Organism: Sus scrofa
Source: Gene Ontology annotations
Aspect: molecular function
Evidence codes: IEA electronic annotation

Enables the energy-independent facilitated diffusion of urea through a transmembrane aqueous pore or channel.

Genes annotated directly (1):
- SLC14A1 (solute carrier family 14 member 1): enables, IEA

Identifier: GO:0015265
Parent terms: is a urea transmembrane transporter activity; is a channel activity
